Therapeutic Target Database, clinical trial target

Drugs by highest clinical status
Phase 2: CDX-1401 (modulator)
Phase 1/2: Anti-NY-ESO-1 CAR-T cells (car-t-cell-therapy); CV-9201
Phase 1: NY-ESO-1 vaccine; GSK-2241658A; GSK3901961; GSK3845097
Discontinued in Phase 2: Melanoma vaccine (ALVAC)

Function: Immunogenic protein. Its aberrant re-expression is induced by molecular mechanisms including: DNA demethylation, histone post-translational modification, and microRNA-mediated regulation. The effect of DNA demethylation is evident by the capability of demethylating agents, like 5-aza-2-deoxycytidine, to induce the re-expression of NY-ESO-1 in tumour cells but not in normal epithelial cells.
Synonyms: LAGE2B; LAGE2A; LAGE2; LAGE-2; L antigen family member 2; ESO1; Cancer/testis antigen 6.1; CTAG1B; CTAG1; CTAG; CT6.1; Autoimmunogenic cancer/testis antigen NYESO1; Autoimmunogenic cancer/testis antigen NY-ESO-1
Gene: CTAG1A
Target: Cancer/testis antigen 1 (NY-ESO-1)
